Organism: Rattus norvegicus
Source: Rat Genome Database disease ontology annotations
Evidence codes: ISO sequence orthology

Genes annotated directly (3):
- Crlf1 (cytokine receptor-like factor 1): ISO from ClinVar PMID:25741868
- Cdhr1 (cadherin-related family member 1): ISO from ClinVar PMID:25741868
- Prom1 (prominin 1): ISO from CTD; ISO from OMIM; ISO from ClinVar PMID:17605048

Disease: cone-rod dystrophy 12
A cone-rod dystrophy that has material basis in homozygous or heterozygous mutation in the PROM1 gene on chromosome 4p15.
Identifier: DOID:0111019
Synonyms: CORD12
Parent terms: is a cone-rod dystrophy
